Organism: Homo sapiens
Source: Orphanet rare diseases and associated genes

Associated genes (1):
- RBSN (rabenosyn, RAB effector): disease-causing germline mutation(s) (loss of function), PMID:35652444

Disease: Progressive hypotonia-intellectual disability-facial dysmorphism syndrome due to FYVE-defective RBSN
Identifier: ORPHA:675782
Parent terms: is a Multiple congenital anomalies/dysmorphic syndrome-intellectual disability; is a Disorder of lysosomal-related organelles; is a Genetic multiple congenital anomalies/dysmorphic syndrome-intellectual disability
